Organism: Mus musculus
Source: RegNetwork

Targets (182):
Abca1, Abcb4, Acaa1a, Acaa1b, Acadl, Acadm, Acox1, Acox2, Acox3, Acsbg1, Acsbg2, Acsl1, Acsl3, Acsl4, Acsl5, Acsl6, Adipoq, Agt, Alas1, Angptl4, Ankrd1, Apoa1, Apoa2, Apoa5, Apoc3,
Aqp7, Asxl1, Ccn2, Ccnd3, Cd36, Cdk19, Cdk8, Cebpa, Cebpb, Cpt1a, Cpt1b, Cpt1c, Cpt2, Cyp1a1, Cyp27a1, Cyp4a10, Cyp4a12a, Cyp4a12b, Cyp4a14, Cyp4a29, Cyp4a30b, Cyp4a31, Cyp4a32, Cyp7a1, Cyp8b1,
Dbi, Egr2, Ehhadh, Ep300, Esr2, Esrrb, Esrrg, Fabp1, Fabp3, Fabp4, Fads1, Fads2, Fdft1, Fhl2, G0s2, Gk, Gk2, Glipr1, Grhl1, Hdac3, Hif1a, Hmgcr, Hmgcs2, Hnf4a, Ilk,
Klf4, Klf5, Lep, Lpl, Me1, Med1, Med10, Med11, Med12, Med13, Med13l, Med14, Med15, Med16, Med17, Med18, Med19, Med21, Med23, Med25, Med26, Med27, Med30, Med31, Med4,
Med7, Mmp1a, Mmp1b, Ncoa3, Ncoa6, Nfya, Nfyc, Npas2, Nr0b1, Nr0b2, Nr1d1, Nr1d2, Nr1h3, Nr1h4, Nr1i2, Nr1i3, Nr2c2ap, Nr2e1, Nr2f6, Nr4a1, Nr4a2, Nr5a1, Nr5a2, Nrbf2, Nsd1,
Olr1, Pax8, Pck1, Pck2, Pcmt1, Pdpk1, Plin1, Plin2, Pltp, Ppara, Ppard, Pparg, Ppargc1a, Rara, Rarb, Rarg, Rars1, Rdh5, Rorc, Rxrb, Scd1, Scd2, Scd3, Scd4, Scp2,
Sin3b, Slc27a1, Slc27a4, Slc2a4, Smarcd3, Sorbs1, Sp1, Srebf1, Srebf2, Sult2a6, Sult2a8, Tbl1xr1, Tead3, Tead4, Tgfb1, Tgif1, Tgs1, Thrb, Tiam2, Tnf, Tnfrsf21, Trib3, Trim24, Txnrd1, Ubc,
Ucp1, Vdr, Wnt1, Wnt10b, Wwtr1, Yap1, Zfp423

Regulator: Rxra (retinoid X receptor alpha)
